# CABOZANTINIB

Organism: Homo sapiens
Source: Probes & Drugs

Targets (57):
- MAOA (monoamine oxidase A): biochemical pActivity 4.59
- HTR2A (5-hydroxytryptamine receptor 2A): cellular pActivity 5.54
- MST1R (macrophage stimulating 1 receptor): biochemical pActivity 7.04
- TEK (TEK receptor tyrosine kinase): inhibitor; biochemical pActivity 7.84
- CD74 (CD74 molecule): cellular pActivity 8.82
- ABL1 (ABL proto-oncogene 1, non-receptor tyrosine kinase): biochemical pActivity 5.96
- FLT1 (fms related receptor tyrosine kinase 1): inhibitor; biochemical pActivity 7.92
- AURKB (aurora kinase B): cellular pActivity 8.54
- FRK (fyn related Src family tyrosine kinase): biochemical pActivity 6.25
- HCK (HCK proto-oncogene, Src family tyrosine kinase): biochemical pActivity 5.96
- PIP4K2C (phosphatidylinositol-5-phosphate 4-kinase type 2 gamma): biochemical pActivity 5.54
- CCDC6 (coiled-coil domain containing 6): biochemical pActivity 7.47; cellular pActivity 6.8
- KIF5B (kinesin family member 5B): cellular pActivity 6.72
- MAP2K5 (mitogen-activated protein kinase kinase 5): biochemical pActivity 5.62
- PGR (progesterone receptor): biochemical pActivity 4.62
- MET (MET proto-oncogene, receptor tyrosine kinase): inhibitor; biochemical pActivity 8.9; cellular pActivity 7.43
- ABCB11 (ATP binding cassette subfamily B member 11): biochemical pActivity 5.06
- ROS1 (ROS proto-oncogene 1, receptor tyrosine kinase): cellular pActivity 8.82
- CHRM2 (cholinergic receptor muscarinic 2): biochemical pActivity 5.03
- ADRA2A (adrenoceptor alpha 2A): cellular pActivity 4.72
- MERTK (MER proto-oncogene, tyrosine kinase): inhibitor; biochemical pActivity 8.71
- DDR2 (discoidin domain receptor tyrosine kinase 2): biochemical pActivity 6.3
- KCNH2 (potassium voltage-gated channel subfamily H member 2): biochemical pActivity 5.08
- ADRA2C (adrenoceptor alpha 2C): biochemical pActivity 4.58
- HTR2B (5-hydroxytryptamine receptor 2B): cellular pActivity 5.24
- LCK (LCK proto-oncogene, Src family tyrosine kinase): biochemical pActivity 5.98
- EGFR (epidermal growth factor receptor): biochemical pActivity 6.16
- NTRK2 (neurotrophic receptor tyrosine kinase 2): inhibitor
- SRC (SRC proto-oncogene, non-receptor tyrosine kinase): biochemical pActivity 6.75
- PDE3A (phosphodiesterase 3A): biochemical pActivity 4.55
- TBXA2R (thromboxane A2 receptor): cellular pActivity 5.01
- BCR (BCR activator of RhoGEF and GTPase): biochemical pActivity 6.47
- FECH (ferrochelatase): biochemical pActivity 5.58
- ADRA1A (adrenoceptor alpha 1A): cellular pActivity 5.04
- KDR (kinase insert domain receptor): inhibitor; biochemical pActivity 10.46; cellular pActivity 7.65; drug target
- RET (ret proto-oncogene): inhibitor; biochemical pActivity 7.96; cellular pActivity 6.75
- ADORA3 (adenosine A3 receptor): biochemical pActivity 5.92
- FGFR1 (fibroblast growth factor receptor 1): biochemical pActivity 7.95
- DRD1 (dopamine receptor D1): biochemical pActivity 5.36; cellular pActivity 4.89
- AXL (AXL receptor tyrosine kinase): inhibitor; biochemical pActivity 8.15; cellular pActivity 6.94
- TYRO3 (TYRO3 protein tyrosine kinase): inhibitor; cellular pActivity 8.54
- EPHA2 (EPH receptor A2): biochemical pActivity 6.13
- LYN (LYN proto-oncogene, Src family tyrosine kinase): biochemical pActivity 5.88
- FLT3 (fms related receptor tyrosine kinase 3): inhibitor; biochemical pActivity 7.95; cellular pActivity 5.12
- SLTM (SAFB like transcription modulator): biochemical pActivity 8.89
- CHRM1 (cholinergic receptor muscarinic 1): cellular pActivity 5.57
- DDR1 (discoidin domain receptor tyrosine kinase 1): biochemical pActivity 6.68
- AURKA (aurora kinase A): biochemical pActivity 5.47
- RIPK3 (receptor interacting serine/threonine kinase 3): biochemical pActivity 5.61
- NTRK1 (neurotrophic receptor tyrosine kinase 1): biochemical pActivity 7.1
- PDE4D (phosphodiesterase 4D): biochemical pActivity 5.0
- KIT (KIT proto-oncogene, receptor tyrosine kinase): inhibitor; biochemical pActivity 8.34; cellular pActivity 4.38
- ABL2 (ABL proto-oncogene 2, non-receptor tyrosine kinase): biochemical pActivity 6.04
- RIPK2 (receptor interacting serine/threonine kinase 2): biochemical pActivity 6.12
- FLT4 (fms related receptor tyrosine kinase 4): inhibitor; biochemical pActivity 8.22
- PTK6 (protein tyrosine kinase 6): biochemical pActivity 5.75
- ERBB2 (erb-b2 receptor tyrosine kinase 2): biochemical pActivity 5.21
